regulation of IRE1-mediated unfolded protein response
Homo sapiens, miEAA, miRPathDB GO Biological process mature

microRNAs (12):
- hsa-miR-429
- hsa-miR-92a-3p
- hsa-miR-92b-3p
- hsa-miR-34a-5p
- hsa-miR-363-3p
- hsa-miR-214-3p
- hsa-miR-32-5p
- hsa-miR-200c-3p
- hsa-miR-367-3p
- hsa-miR-148a-3p
- hsa-miR-25-3p
- hsa-miR-200b-3p
